Relations of Homo sapiens FOXL2 in curated interaction databases, through Pathway Commons

FOXL2 interacts with ACSL4 (IntAct/BioGRID) [PMID 25609649]; ANP32CP (IntAct/BioGRID) [PMID 25609649]; BANF1 (BioGRID) [PMID 22544055]; BTAF1 (IntAct/BioGRID) [PMID 25609649]; CCDC59 (IntAct/BioGRID) [PMID 25609649]; CMSS1 (IntAct/BioGRID) [PMID 25609649]; CREM (BioGRID) [PMID 22544055]; CXXC4 (BioGRID) [PMID 22544055]; CXXC5 (BioGRID) [PMID 22544055]; DARS2 (IntAct/BioGRID) [PMID 25609649]; DCUN1D5 (IntAct/BioGRID) [PMID 25609649]; DDX39A (IntAct/BioGRID) [PMID 25609649]; DDX52 (IntAct/BioGRID) [PMID 25609649]; DHX16 (IntAct/BioGRID) [PMID 25609649]; DNAJC9 (IntAct/BioGRID) [PMID 25609649]; ELAVL1 (BioGRID) [PMID 19322201]; FIP1L1 (IntAct/BioGRID) [PMID 25609649]; FUBP3 (IntAct/BioGRID) [PMID 25609649]; GADD45GIP1 (IntAct/BioGRID) [PMID 25609649]; GLYR1 (BioGRID) [PMID 25609649]; GMEB1 (BioGRID) [PMID 22544055]; H4C1 (BioGRID) [PMID 30804502]; H4C11 (BioGRID) [PMID 30804502]; H4C12 (BioGRID) [PMID 30804502]; H4C13 (BioGRID) [PMID 30804502].
FOXL2 interacts with H4C14 (BioGRID) [PMID 30804502]; H4C15 (BioGRID) [PMID 30804502]; H4C16 (BioGRID) [PMID 30804502]; H4C2 (BioGRID) [PMID 30804502]; H4C3 (BioGRID) [PMID 30804502]; H4C4 (BioGRID) [PMID 30804502]; H4C5 (BioGRID) [PMID 30804502]; H4C6 (BioGRID) [PMID 30804502]; H4C8 (BioGRID) [PMID 30804502]; H4C9 (BioGRID) [PMID 30804502]; HK2 (IntAct/BioGRID) [PMID 25609649]; HNRNPUL2 (IntAct/BioGRID) [PMID 25609649]; IARS1 (IntAct/BioGRID) [PMID 25609649]; LARP1 (IntAct/BioGRID) [PMID 25609649]; LARP7 (IntAct/BioGRID) [PMID 25609649]; LATS1 (BioGRID) [PMID 20407010]; MOV10 (IntAct/BioGRID) [PMID 25609649]; MRPL21 (IntAct/BioGRID) [PMID 25609649]; MRPL24 (IntAct/BioGRID) [PMID 25609649]; MRPL3 (IntAct/BioGRID) [PMID 25609649]; MRPS18A (IntAct/BioGRID) [PMID 25609649]; NKRF (IntAct/BioGRID) [PMID 25609649]; NR2C1 (BioGRID) [PMID 22544055]; NSDHL (IntAct/BioGRID) [PMID 25609649]; NSUN4 (IntAct/BioGRID) [PMID 25609649].
FOXL2 interacts with NUP205 (IntAct/BioGRID) [PMID 25609649]; P4HA1 (IntAct/BioGRID) [PMID 25609649]; PAK1 (HPRD) [PMID 12560069]; PDS5A (IntAct/BioGRID) [PMID 25609649]; PES1 (IntAct/BioGRID) [PMID 25609649]; POMGNT2 (IntAct/BioGRID) [PMID 25609649]; POP1 (IntAct/BioGRID) [PMID 25609649]; PUF60 (IntAct/BioGRID) [PMID 25609649]; RBMX (IntAct/BioGRID) [PMID 25609649]; RECQL4 (BioGRID) [PMID 25609649]; RPL29P11 (BioGRID) [PMID 25609649]; RPLP1 (BioGRID) [PMID 22544055]; RTCA (IntAct/BioGRID) [PMID 25609649]; SIRT1 (BioGRID) [PMID 22544055]; SIX1 (IntAct/BioGRID) [PMID 25609649]; SMAD3 (BioGRID) [PMID 19106105]; SMC2 (IntAct/BioGRID) [PMID 25609649]; SMPD4 (IntAct/BioGRID) [PMID 25609649]; SP100 (BioGRID) [PMID 22544055]; SRPK2 (IntAct/BioGRID) [PMID 25609649]; SUGP2 (BioGRID) [PMID 25609649]; THRAP3 (IntAct/BioGRID) [PMID 25609649]; TRMT2A (IntAct/BioGRID) [PMID 25609649]; TTF1 (IntAct/BioGRID) [PMID 25609649]; TTF2 (IntAct/BioGRID) [PMID 25609649].
FOXL2 interacts with UBE2I (IntAct/BioGRID) [PMID 19744555, 22022399]; UBE4A (IntAct/BioGRID) [PMID 25609649]; VARS1 (IntAct/BioGRID) [PMID 25609649]; XRCC6 (BioGRID) [PMID 22544055]; YARS1 (IntAct/BioGRID) [PMID 25609649]; ZFR (IntAct/BioGRID) [PMID 25609649].